Organism: Gallus gallus
Source: Gene Ontology annotations
Aspect: biological process
Evidence codes: IBA biological aspect of ancestor; IC inferred by curator; IEA electronic annotation; IMP mutant phenotype; NAS non-traceable author statement

Genes annotated directly (3):
- FABP1: involved in, IEA; IBA
- EXFABP (extracellular fatty acid-binding protein): involved in, IMP PMID:15455366; IC PMID:15455366; NAS PMID:15455366
- MFSD2A (major facilitator superfamily domain containing 2A): involved in, IBA; IEA

Genes annotated directly: involved in, IBA (10):
A0A8V1A3P1, CRABP1, FABP2, FABP4, FABP5, FABP7, FABP9, LBFABP, RBP1, RBP2

Genes annotated directly: involved in, IEA (5):
ACSL1, CD36, GOT2, LYPLA1, SLC25A17

Further genes annotated to more specific terms (35):
SLC5A8, PROCA1, SLCO2A1, OC90, SLC22A7, A0A8V0ZLT6, ABCD2, DRD2, PLA2G10L, CPT2, SLCO4A1, SLC27A2, SLCO3A1, SLC27A1, PLA2G2A, ABCD4, SLC2A1, SLC27A6, A0A8V0ZHX9, PLA2G10, ABCD3, SLCO2B1, PLA2G4A, FABP3, PLA2G5,
RPS6KB1, NMUR2, DRD4, PLA2G12B, PLA2G2E, NOS2, PLA2G12A, FABP, A0A8V1A6N8, SLC25A20

GO term: fatty acid transport
The directed movement of fatty acids into, out of or within a cell, or between cells, by means of some agent such as a transporter or pore. Fatty acids are aliphatic monocarboxylic acids liberated from naturally occurring fats and oils by hydrolysis.
Identifier: GO:0015908
Parent terms: is a lipid transport; is a monocarboxylic acid transport
Child terms with annotated genes: medium-chain fatty acid transport (1); prostaglandin transport (6); long-chain fatty acid transport (33); short-chain fatty acid transport (2); fatty acid transmembrane transport (9)
